endoplasmic reticulum tubular network
Mus musculus, Gene Ontology annotations

A subcompartment of the endoplasmic reticulum consisting of tubules having membranes with high curvature in cross-section.

Identifier: GO:0071782
Synonyms: ER tubular network
Parent terms: is a endoplasmic reticulum subcompartment
Child terms with annotated genes: cortical endoplasmic reticulum (7); endoplasmic reticulum tubular network membrane (5)
Aspect: cellular component
Evidence codes: IBA biological aspect of ancestor; IDA direct assay; IEA electronic annotation; ISO sequence orthology; ISS sequence or structural similarity

Genes annotated directly (11):
- Arl6ip1 (ADP-ribosylation factor-like 6 interacting protein 1): is active in, IBA; IEA; ISO
- Atl1 (atlastin GTPase 1): located in, IDA PMID:24668814
- Parp16 (poly (ADP-ribose) polymerase family, member 16): is active in, IBA | located in, IEA; ISO
- Rab10 (RAB10, member RAS oncogene family): located in, ISS; IEA; ISO
- Rab3gap1 (RAB3 GTPase activating protein subunit 1): located in, ISS; ISO
- Reep1 (receptor accessory protein 1): is active in, IBA | located in, IDA PMID:24668814
- Reep5 (receptor accessory protein 5): located in, IDA PMID:24668814; ISO
- Retreg3 (reticulophagy regulator family member 3): located in, ISS; IEA; ISO
- Rnf41 (ring finger protein 41): is active in, IBA | located in, IEA; ISO
- Spast (spastin): located in, ISO
- Zfyve27 (zinc finger, FYVE domain containing 27): is active in, IBA | located in, IDA PMID:24668814; ISO

Genes annotated directly: located in, IEA; ISO (4):
Atl3, Rab18, Rtn4, Kpnb1

Genes annotated directly: is active in, IBA (6):
- Parp6 (poly (ADP-ribose) polymerase family, member 6)
- Reep3 (receptor accessory protein 3)
- Reep2 (receptor accessory protein 2)
- Reep4 (receptor accessory protein 4)
- Lnpk (lunapark, ER junction formation factor)
- Parp8 (poly (ADP-ribose) polymerase family, member 8)

Further genes annotated to more specific terms (8):
Asph, Atl2, C2cd2l, Emd, Osbpl8, Stim1, Stimate, Tmem201
